# Reticulated skin pigmentation

Organism: Homo sapiens
Source: DisGeNET, all sources
Class: Finding

Score 0.1 to 0.3 (8):
DKC1, KRT5, KRT14, LMNA, TERT, ZMPSTE24, TINF2, NHP2

UMLS: C3279575
